Enchondroma
Homo sapiens, Harmonizome dataset DisGeNET Gene-Disease Associations

A solitary, benign, intramedullary cartilage tumor that is often found in the short tubular bones of the hands and feet, distal femur, and proximal humerus. (Human Phenotype Ontology, HP_0030038)

Link: https://www.disgenet.org/browser/0/1/0/C1704356
Set type: disease
Association: gene-disease associations curated from genetic association studies
Measurement: genetic association by data aggregation from genome-wide association and other genetic association studies

Genes (40):
PTHLH, NFATC2, PEG10, MATN3, SAMHD1, SST, CDK4, PIK3CB, CD6, PIK3CA, IDH1, HIF1A, PIK3CD, PTH1R, TP53, SCAP, CCN4, POSTN, SMUG1, MDM2, MYC, MMRN1, JUNB, PTPN11, MMP9,
SOX9, IDH2, RNASEH2C, RNASEH2B, MMP13, CTNNB1, COL2A1, IFIH1, VEGFA, TREX1, AMACR, ADAR, RNASEH2A, CDKN2A, PIK3CG
